Organism: Mus musculus
Source: miEAA, miRTarBase mature

microRNAs (8):
- mmu-miR-181a-5p
- mmu-miR-1897-3p
- mmu-miR-194-5p
- mmu-miR-205-5p
- mmu-miR-3108-5p
- mmu-miR-455-3p
- mmu-miR-5128
- mmu-miR-712-5p

microRNA set: Eif2ak2
